# Endothelial Cell Dysfunction in Early Diabetic Nephropathy

Organism: Homo sapiens
Source: Enrichr library Elsevier Pathway Collection
Set type: genes taking part in a curated pathway
Resource: http://www.transgene.ru/disease-pathways/

Genes (25):
- VCAM1 (vascular cell adhesion molecule 1)
- SLC2A1 (solute carrier family 2 member 1)
- CCL2 (C-C motif chemokine ligand 2)
- CREB1 (cAMP responsive element binding protein 1)
- MAP3K1 (mitogen-activated protein kinase kinase kinase 1)
- FOS (Fos proto-oncogene, AP-1 transcription factor subunit)
- MAPK1 (mitogen-activated protein kinase 1)
- NOS3 (nitric oxide synthase 3)
- MAP2K1 (mitogen-activated protein kinase kinase 1)
- IL1A (interleukin 1 alpha)
- AKT1 (AKT serine/threonine kinase 1)
- PRKCA (protein kinase C alpha)
- JUN (Jun proto-oncogene, AP-1 transcription factor subunit)
- ICAM1 (intercellular adhesion molecule 1)
- KRAS (KRas proto-oncogene, GTPase)
- MAP2K2 (mitogen-activated protein kinase kinase 2)
- NOX4 (NADPH oxidase 4)
- SELE (selectin E)
- MAPK3 (mitogen-activated protein kinase 3)
- CDC42 (cell division cycle 42)
- AGER (advanced glycosylation end-product specific receptor)
- SP1 (Sp1 transcription factor)
- PDPK1 (3-phosphoinositide dependent protein kinase 1)
- NFKBIA (NFKB inhibitor alpha)
- IL6 (interleukin 6)
